Gene list: positive regulation of neuron differentiation (GO:0045666)
Species: Danio rerio
Database: FishEnrichr library GO Biological Process GeneRIF
Set type: genes linked to the term through PubMed papers that mention both

Genes (16):
cdk10 dlx5a dlx6a elocb enpp2 gbx1 gbx2 gsc her4.2 ldb1b leo1 mecp2 raf1a smad3a smad3b smarca4a
